# decreased glomerular capsule space

Organism: Mus musculus
Source: Mouse Genome Informatics, Mammalian Phenotype annotations of single-gene genotypes

reduced volume of the luminal region between the glomerular capsule visceral and parietal layers, into which filtrate enters after passing through the filtration barrier from the glomerular capillaries

Genes whose perturbation gives this phenotype (2):
- Bcl2 (B cell leukemia/lymphoma 2): Bcl2<tm1Dlo>/Bcl2<tm1Dlo> PMID:9794553
- Wt1 (WT1 transcription factor): Wt1<tm2Hst>/Wt1<+> PMID:10077614

Identifier: MP:0011500
Synonyms: decreased Bowman's space; decreased glomerular urinary space; reduced Bowman's space; reduced glomerular capsule space; reduced glomerular urinary space
Parent terms: is a abnormal glomerular capsule space morphology
